GO term: sucrose:proton symporter activity
Species: Mus musculus
Database: Gene Ontology annotations
Description: Enables the transfer of a solute or solutes from one side of a membrane to the other according to the reaction: sucrose(out) + H+(out) = sucrose(in) + H+(in).
Identifier: GO:0008506
Synonyms: sucrose:hydrogen symporter activity
Parent terms: is a carbohydrate:proton symporter activity; is a sucrose:monoatomic cation symporter activity
Aspect: molecular function
Evidence codes: IBA biological aspect of ancestor; IDA direct assay

Genes annotated directly (4):
- Slc45a1 (solute carrier family 45, member 1): enables, IBA
- Slc45a2 (solute carrier family 45, member 2): enables, IDA PMID:25164149; IBA
- Slc45a3 (solute carrier family 45, member 3): enables, IDA PMID:25164149; IBA
- Slc45a4 (solute carrier family 45, member 4): enables, IDA PMID:25164149; IBA
